# ZNF354A (zinc finger protein 354A)

Organism: Homo sapiens
Source: ChEA3 tissue library, cervix
Content: genes co-expressed with the factor in samples of this tissue

Co-expressed genes (300):
COG6, CDK8, NXT2, IFT57, ZNF823, SLC35D2, UBTD2, ZFP1, ZDHHC20, CTD-2561J22.2, GABPA, CGGBP1, THNSL1, TSPAN5, AP3S1, ZNF879, SLC13A3, IMPACT, ZNF443, WASF3, ARL6, ZNF730, CCDC8, TAB2, DESI2,
TMX3, ELOVL4, IL17D, MAGEE1, ZMYND11, ZNF436, NUDT11, SUGCT, ZNF658B, LCA5, SPMIP4, TMEM230, ZNF175, RWDD4, UGDH, SEPTIN2, ZNF287, KLHL5, TRPC1, CPNE3, ZNF354C, ZNF799, HMGB1, TMEM64, SPIN1,
RAG1, ANKRD50, EHD3, MACROH2A2, BBS7, SRPX, ZSCAN23, ZNF670, KAT14, CYYR1, ADH5, TRAM1L1, FIG4, PNMA1, FAM217B, DCTD, CNTN1, LDAH, KYAT3, ZNF658, THAP12, FAM3C, PCDHGB5, ALKBH8, AKIRIN1,
RAB18, ISCA1, RDH14, YWHAQ, ELK3, KDSR, SGMS2, HDAC2, AKT3, ZNF606, PPP2R5E, TMED2, LHFPL6, YES1, SCOC, REEP3, BMS1P16, TRAM1, PCDH20, HEBP2, NFYB, MTMR6, LYSMD3, CTD-2623N2.3, CCIN,
RAB6A, RADX, SAV1, IL13RA2, SH3BGRL2, ZNF184, ANKRD20A4P, KATNAL1, EDNRA, SYT1, KCTD8, BTBD10, PCDHB6, CISD2, TOPORS, TPT1, KPNA3, AIDA, ZNF260, RAP2A, TWSG1, MAP4K4, VAMP4, UBE2J1, TLE1,
PTMA, BBS10, TMEM106B, MBOAT2, ANTXR2, VN1R83P, DENR, C18orf54, EXOC5, SEC24B, MMD, PCDHA11, CARNMT1, TCEAL3, AK3, SLC26A7, PAPOLA, NFYA, PCDHGC3, ZNF518B, LRRC20, PCDHGA7, CORO1C, SMIM43, GET1,
IFT52, MARCHF5, PCDHAC1, C4orf46, ITGB1BP1, ZNF132, RNF6, CYGB, SCYL2, GINM1, DSTN, SUCO, DLL1, ATG5, SMARCAD1, WASL, ESM1, VAMP3, IL20RA, SEC23A, ZNF391, SMAD9, ZNF595, COPS8, SNX18,
CAMK2N1, PCNP, NTM, TIGD4, MOB1B, PI4K2B, TBX18, ZC2HC1A, MEX3C, RAB14, GRIP1, SGCB, ARL2BP, KIF5B, HSP90AB3P, NET1, ZNF625-ZNF20, NUDT12, RASL11B, STEAP1, MAPK6, TRIM23, SMIM17, MAP9, EVC2,
RAB22A, ACTR10, CCDC184, DKK3, TFPI2, UBE2V1, C19orf18, FBXL21P, NANP, ZNF726, IFTAP, SMARCA5, L3MBTL3, RHBDD1, POPDC3, KASH5, ENPP4, TRAPPC6B, ZNF92, MAP2K4, RCBTB1, SLC44A1, GNG12, CFAP97, DZIP1,
RBBP8, COG3, PIK3CA, XRN2, PKIA, ACTL6A, RAB4A, GPR176, QKI, TMEM87B, BIVM-ERCC5, RBM46, PTHLH, URI1, HS3ST3A1, SFTPD, USO1, ZBTB1, MOCS2, CPOX, ZNF214, TSLIG3B, AMIGO2, PCMTD2, PARD6G,
ENO1P1, ZNF627, HERC3, DKK1, CUL2, TDRP, MMGT1, ZNF491, ZNF878, UBE2E3, TMEM263, PEX7, FAM3C2P, ARCN1, STK39, SAMTOR, ABCA11P, CDC50A, CDH20, STX2, PJA1, HYCC1, MANEA, ENOPH1, C10orf88,
SLC66A1LP, GPR27, PRNP, ZNF420, EIF4A2P1, FRS2, CHMP2B, AC009237.8, FBXO11, RNF138, PPP2R3A, NAA50, PREP, LLNLR-285B5.1, BBS12, ZFP91, PTPRA, OCIAD1, CAMSAP2, UAP1, SLFN5, AC006116.27, AC009487.6, ADD1, MYOM2
